PMC7758250 F2
Homo sapiens, Enrichr library PFOCR Pathways 2023

Study: PMC7758250
Set type: genes read from a pathway figure of a published paper
Resource: https://pfocr.wikipathways.org/

Genes (25):
TLR7, FOSL1, MAVS, TLR9, IRF7, CD28, TIGIT, TAB2, TBK1, MARCHF1, TRAF6, CD40, AK1, TLR3, TRAF3, SOCS1, LAG3, IRF3, RTP4, ELK1, BTLA, MYD88, BTNL2, ICAM1, CTLA4
